Organism: Homo sapiens
Source: Harmonizome dataset HPO Gene-Disease Associations
Set type: phenotype
Association: gene-phenotype associations by mapping disease genes to disease phenotypes
Measurement: association by data aggregation

Genes (97):
ACVR1, AGPS, ALPL, ALX4, ANTXR1, ARSL, B3GALT6, BMPER, CANT1, CD96, CHST3, CLCN5, COL10A1, COL1A1, COL1A2, COL2A1, COL9A3, COMP, CRTAP, CYP27B1, CYP2R1, DDR2, DHCR7, DYM, EBP,
EIF2AK3, EXT2, FAM111A, FIG4, FLNA, FLNB, GGCX, GPC3, GSC, GUSB, HDAC6, HOXA13, HSPG2, IHH, INPPL1, KIF22, LBR, LFNG, LMNA, MATN3, MGP, MPL, NEU1, NFIX, NKX3-2,
NOTCH2, NSDHL, NT5E, ORC1, ORC6, P3H1, PEX1, PEX10, PEX11B, PEX12, PEX13, PEX14, PEX16, PEX19, PEX2, PEX26, PEX3, PEX5, PEX6, PEX7, PHF21A, PIGV, PRKAR1A, PTCH1, PTCH2,
PTH1R, RMRP, RNU4ATAC, RUNX2, SBDS, SEC23A, SETBP1, SLC25A19, SLC26A2, SLC34A3, SLC35D1, SOX9, SUFU, TBCE, THRB, TRIP11, TRPV4, VDR, WNT3, WNT7A, XYLT1, ZMPSTE24

Gene list: abnormal bone ossification
Any anomaly in the formation of bone or of a bony substance, or the conversion of fibrous tissue or of cartilage into bone or a bony substance. (Human Phenotype Ontology, HP_0011849)
Link: http://compbio.charite.de/hpoweb/showterm?id=HP:0011849
